Organism: Homo sapiens
Source: miEAA, GO Annotations indirect mature

microRNAs (235):
hsa-let-7c-5p, hsa-let-7f-5p, hsa-miR-1-3p, hsa-miR-103a-3p, hsa-miR-107, hsa-miR-10a-3p, hsa-miR-122-5p, hsa-miR-1227-3p, hsa-miR-1237-3p, hsa-miR-124-3p, hsa-miR-1245a, hsa-miR-1248, hsa-miR-1267, hsa-miR-1273h-5p, hsa-miR-1275, hsa-miR-1281, hsa-miR-129-1-3p, hsa-miR-129-2-3p, hsa-miR-1299, hsa-miR-1304-3p, hsa-miR-1307-3p, hsa-miR-1323, hsa-miR-143-5p, hsa-miR-1470, hsa-miR-149-3p,
hsa-miR-15a-5p, hsa-miR-15b-5p, hsa-miR-16-5p, hsa-miR-1827, hsa-miR-183-5p, hsa-miR-190a-3p, hsa-miR-1910-3p, hsa-miR-192-5p, hsa-miR-193b-3p, hsa-miR-195-5p, hsa-miR-204-5p, hsa-miR-215-5p, hsa-miR-218-5p, hsa-miR-2277-3p, hsa-miR-24-3p, hsa-miR-2467-3p, hsa-miR-2467-5p, hsa-miR-25-3p, hsa-miR-26a-5p, hsa-miR-26b-5p, hsa-miR-30b-3p, hsa-miR-3120-3p, hsa-miR-3123, hsa-miR-3135b, hsa-miR-3192-5p,
hsa-miR-32-5p, hsa-miR-324-3p, hsa-miR-335-5p, hsa-miR-345-5p, hsa-miR-34b-3p, hsa-miR-3612, hsa-miR-3613-3p, hsa-miR-3614-3p, hsa-miR-3614-5p, hsa-miR-363-3p, hsa-miR-3650, hsa-miR-3652, hsa-miR-3658, hsa-miR-3664-5p, hsa-miR-367-3p, hsa-miR-367-5p, hsa-miR-3689a-3p, hsa-miR-3689b-3p, hsa-miR-3689c, hsa-miR-371a-5p, hsa-miR-371b-5p, hsa-miR-372-5p, hsa-miR-373-5p, hsa-miR-377-5p, hsa-miR-378a-5p,
hsa-miR-384, hsa-miR-3919, hsa-miR-3929, hsa-miR-3973, hsa-miR-424-5p, hsa-miR-4252, hsa-miR-4257, hsa-miR-4284, hsa-miR-4297, hsa-miR-4325, hsa-miR-4423-5p, hsa-miR-4426, hsa-miR-4430, hsa-miR-4432, hsa-miR-4433a-3p, hsa-miR-4438, hsa-miR-4446-5p, hsa-miR-4478, hsa-miR-4486, hsa-miR-450b-3p, hsa-miR-451b, hsa-miR-4522, hsa-miR-4525, hsa-miR-4537, hsa-miR-455-3p,
hsa-miR-4638-5p, hsa-miR-4639-3p, hsa-miR-4647, hsa-miR-4649-5p, hsa-miR-4662b, hsa-miR-4665-5p, hsa-miR-4667-3p, hsa-miR-4668-5p, hsa-miR-4676-5p, hsa-miR-4687-5p, hsa-miR-4696, hsa-miR-4698, hsa-miR-4699-3p, hsa-miR-4701-5p, hsa-miR-4723-5p, hsa-miR-4728-5p, hsa-miR-4731-5p, hsa-miR-4755-5p, hsa-miR-4756-3p, hsa-miR-4768-3p, hsa-miR-4772-3p, hsa-miR-4782-5p, hsa-miR-4793-3p, hsa-miR-484, hsa-miR-485-5p,
hsa-miR-490-3p, hsa-miR-497-5p, hsa-miR-5006-3p, hsa-miR-5010-5p, hsa-miR-5011-5p, hsa-miR-504-3p, hsa-miR-505-5p, hsa-miR-506-5p, hsa-miR-508-5p, hsa-miR-5089-5p, hsa-miR-516b-5p, hsa-miR-5186, hsa-miR-5193, hsa-miR-526b-5p, hsa-miR-548l, hsa-miR-548o-3p, hsa-miR-550b-2-5p, hsa-miR-5571-3p, hsa-miR-5581-5p, hsa-miR-5583-3p, hsa-miR-5588-3p, hsa-miR-5589-5p, hsa-miR-568, hsa-miR-5690, hsa-miR-5693,
hsa-miR-5698, hsa-miR-5706, hsa-miR-574-5p, hsa-miR-575, hsa-miR-590-3p, hsa-miR-595, hsa-miR-6083, hsa-miR-6086, hsa-miR-6128, hsa-miR-615-3p, hsa-miR-616-5p, hsa-miR-619-5p, hsa-miR-625-5p, hsa-miR-637, hsa-miR-640, hsa-miR-642a-5p, hsa-miR-643, hsa-miR-6499-3p, hsa-miR-650, hsa-miR-6500-3p, hsa-miR-6501-5p, hsa-miR-6504-3p, hsa-miR-6507-3p, hsa-miR-6511a-5p, hsa-miR-6512-3p,
hsa-miR-6513-3p, hsa-miR-6513-5p, hsa-miR-6516-5p, hsa-miR-652-3p, hsa-miR-661, hsa-miR-6720-5p, hsa-miR-6728-5p, hsa-miR-6729-5p, hsa-miR-6741-3p, hsa-miR-6746-5p, hsa-miR-6747-3p, hsa-miR-6758-5p, hsa-miR-6771-5p, hsa-miR-6779-3p, hsa-miR-6779-5p, hsa-miR-6780a-5p, hsa-miR-6785-5p, hsa-miR-6789-3p, hsa-miR-6790-3p, hsa-miR-6791-3p, hsa-miR-6792-5p, hsa-miR-6794-3p, hsa-miR-6799-5p, hsa-miR-6818-5p, hsa-miR-6821-3p,
hsa-miR-6823-5p, hsa-miR-6828-5p, hsa-miR-6829-3p, hsa-miR-6832-3p, hsa-miR-6838-5p, hsa-miR-6849-3p, hsa-miR-6852-5p, hsa-miR-6856-5p, hsa-miR-6867-5p, hsa-miR-6868-3p, hsa-miR-6870-5p, hsa-miR-6883-5p, hsa-miR-6884-5p, hsa-miR-6890-3p, hsa-miR-7106-5p, hsa-miR-7111-5p, hsa-miR-7151-3p, hsa-miR-744-3p, hsa-miR-760, hsa-miR-766-3p, hsa-miR-769-3p, hsa-miR-7703, hsa-miR-7851-3p, hsa-miR-7856-5p, hsa-miR-7975,
hsa-miR-7977, hsa-miR-8070, hsa-miR-8079, hsa-miR-875-3p, hsa-miR-888-5p, hsa-miR-891a-3p, hsa-miR-92a-3p, hsa-miR-92b-3p, hsa-miR-95-5p, hsa-miR-98-5p

microRNA set: keratan sulfate biosynthetic process (GO:0018146)
